Disease: type 1 diabetes mellitus
Species: Homo sapiens
Database: Rat Genome Database disease ontology annotations
Description: A diabetes mellitus that is characterized by destruction of pancreatic beta cells resulting in absent or extremely low insulin production.
Identifier: DOID:9744
Synonyms: autoimmune diabetes; brittle diabetes mellitus; CHILDHOOD ONSET DIABETES MELLITUS; diabetes mellitus, type I; IDDM; IDDM1
Parent terms: is a autoimmune disease of endocrine system; is a primary immunodeficiency disease; is a diabetes mellitus
Child terms with annotated genes: latent autoimmune diabetes in adults (1); Wolcott-Rallison syndrome (1); immune dysregulation-polyendocrinopathy-enteropathy-X-linked syndrome (2); type 1 diabetes mellitus 2 (3); type 1 diabetes mellitus 5 (1); type 1 diabetes mellitus 7 (1); type 1 diabetes mellitus 10 (1); type 1 diabetes mellitus 12 (1); type 1 diabetes mellitus 17 (1); type 1 diabetes mellitus 20 (2); type 1 diabetes mellitus 22 (1); Wolfram syndrome (4); Mauriac Syndrome (1)
Evidence codes: EXP inferred from experiment; IAGP association of genotype and phenotype; IDA direct assay; IEA electronic annotation; IEP expression pattern; IMP mutant phenotype; ISO sequence orthology; ISS sequence or structural similarity

Genes annotated directly (251):
- ABCC8: EXP from CTD PMID:18025464; IAGP from ClinVar PMID:10204114
- ACE (angiotensin I converting enzyme): IEP PMID:1336356 | disease progression, IAGP PMID:9025006
- ACHE: IEP PMID:2658981
- ACP1: IAGP PMID:15586390 | onset, IAGP PMID:11912546
- ADIPOQ: IEP PMID:19640330
- ADRB1: ISO PMID:21491159
- AGER: IAGP PMID:10553500; IAGP PMID:16969646; IEP PMID:21870072; 2 more
- AIF1: IAGP PMID:18987644 | onset, ISO PMID:9391121
- AIFM1: EXP from CTD PMID:23499715
- ALDH2: IAGP PMID:12706323
- ALOX15: ISO PMID:17940120
- AOC3: IEP PMID:12466139
- APC: IAGP from ClinVar PMID:1316610
- APOA1: IEP PMID:9578960
- APOA2: IEP PMID:9578960
- APOB: IEP PMID:1579407; IEP PMID:19171731
- APOC3: IEP PMID:1579407; ISO PMID:21670290 | susceptibility, IAGP PMID:16505251
- APOE: IEP PMID:22678621; IEA from GAD PMID:15118671
- APOH (apolipoprotein H): ISO PMID:9472678
- APOM: susceptibility, IAGP PMID:19007767
- ASH1L (ASH1 like histone lysine methyltransferase): IAGP from ClinVar
- AVP: ISO PMID:13995944; ISO PMID:5692127
- B2M: ISO PMID:11572996; ISO PMID:15446308
- BACH2: EXP from CTD PMID:18978792
- BANK1: susceptibility, IAGP PMID:24342660
- BCHE: onset, IAGP PMID:17026497
- BGLAP: IEP PMID:21041817; IEP PMID:9850345 | treatment, ISO PMID:31096652
- BMAL2: ISO PMID:16893914
- BRAF (B-Raf proto-oncogene, serine/threonine kinase): IAGP from ClinVar PMID:25741868
- BTC: susceptibility, IAGP PMID:16683131
- C1QTNF6: EXP from CTD PMID:18978792
- C3: IEP PMID:3253105
- CASP12: EXP from CTD PMID:23499715; ISO PMID:15855338
- CASP3: ISO PMID:15855338
- CASP8: ISO PMID:12753807
- CASP9: IEP PMID:17880769; ISO PMID:14617576
- CAT: EXP from CTD PMID:15111504
- CBL: ISO PMID:17082646
- CBLB: IAGP PMID:15629882; IAGP PMID:18201552; ISO PMID:12118252 | susceptibility, ISO PMID:12118252
- CCL11: ISO PMID:23049540
- CCL2: IEP PMID:19092169 | onset, ISO PMID:11317664
- CCL20: EXP from CTD PMID:21340626
- CCL5: susceptibility, IAGP PMID:16855620
- CCR2: IAGP PMID:10400139
- CCR5 (C-C motif chemokine receptor 5): IEP PMID:12145160; ISO PMID:15240727
- CD14: IEP PMID:10831941; ISO PMID:14614560
- CD28: IEP PMID:15504310; ISO PMID:9410902 | onset, IAGP PMID:11685455
- CD36: ISO PMID:7544802
- CD38 (CD38 molecule): IDA PMID:16459468; ISO PMID:16920929; ISS from MouseDO | disease progression, IDA PMID:12488956
- CD40: IEP PMID:22505539
- CD40LG: IEP PMID:16505242; ISO PMID:15448088; ISO PMID:16611325 | treatment, ISO PMID:12419284; ISO PMID:26716812
- CD69: EXP from CTD PMID:19430480
- CD80: IMP PMID:19658094
- CD86: IEP PMID:12742378; IEP PMID:16232222; IMP PMID:17947667; 2 more | onset, ISO PMID:18316361
- CDK4: ISO PMID:10319860; ISS from MouseDO
- CEBPA: IAGP from ClinVar PMID:19731081
- CEL: IDA PMID:10580419; IEP PMID:9536927
- CFB: IAGP PMID:19000152; IEP PMID:3907907
- CHI3L1: IEP PMID:18957531
- CHRM2: EXP from CTD PMID:18603373
- CLCN2: IAGP from ClinVar PMID:25741868
- CLCN5: IAGP from ClinVar
- CLEC16A (C-type lectin domain containing 16A): EXP from CTD PMID:17632545; IAGP PMID:18946483; IAGP PMID:19221398
- CP: EXP from CTD PMID:20012460; IEP PMID:17603912
- CRP: EXP from CTD PMID:20012460; IEP PMID:20012460; IEP PMID:22864910
- CTLA4: IAGP PMID:16671945; IAGP PMID:18443194; IAGP PMID:8817351; 1 more
- CTSB: susceptibility, ISO PMID:19664906
- CTSH (cathepsin H): EXP from CTD PMID:18978792
- CTSL: susceptibility, ISO PMID:19664906
- CXCL10: IEP PMID:19046227; ISO PMID:16148094; ISO PMID:16339582
- CXCL12: ISO PMID:12383202 | onset, IAGP PMID:11334429; IAGP PMID:14522095; ISO PMID:18793419
- CYP27B1: susceptibility, IAGP PMID:17223345; IAGP PMID:17606874
- CYP2E1: IEP PMID:12743671
- CYP2R1: susceptibility, IAGP PMID:17607662
- DDIT3 (DNA damage inducible transcript 3): EXP from CTD PMID:23499715
- DDX39B: IAGP PMID:11756005
- DNMT3B: IEP PMID:21864931
- DOCK8: ISO PMID:26363782
- DPP4: ISO PMID:19073764
- DUSP1 (dual specificity phosphatase 1): ISO PMID:7485483
- E2F1: ISO PMID:15146237; ISS from MouseDO
- E2F2: ISO PMID:15146237
- EDN1: IEP PMID:2198188
- EDNRB: IAGP from ClinVar PMID:25741868
- EFL1: IAGP from ClinVar PMID:25741868
- EGFR: ISO PMID:2833110
- EIF2AK3: IAGP PMID:15483661
- ETS1: IAGP PMID:1686010; IAGP PMID:1982251
- EXT2 (exostosin glycosyltransferase 2): IAGP from ClinVar PMID:25741868
- F7: IAGP PMID:9686915; IDA PMID:11146704; IEP PMID:11297753; 1 more
- FADS2: treatment, ISO PMID:15589689
- FAS: IEP PMID:19120316; ISO PMID:9254659
- FASLG (Fas ligand): IEP PMID:16180659; IEP PMID:19120316; ISO PMID:17324464; 1 more
- FCGR2A: ISO PMID:17617565
- FGF21 (fibroblast growth factor 21): EXP from CTD PMID:23499715
- FOXO1 (forkhead box O1): ISO PMID:15546000
- FOXP3: IAGP from ClinVar PMID:25741868 | susceptibility, IAGP PMID:11137992
- FUCA1: IEP PMID:7304074
- G6PD: IAGP from ClinVar PMID:1303182; IEP PMID:15914531
- GAD2: IDA PMID:19085183; ISO PMID:19188044; ISS from MouseDO | onset, ISO PMID:18005036 | susceptibility, IDA PMID:19741189
- GAL: IEP PMID:16060906; ISO PMID:16487586
- GALNS (galactosamine (N-acetyl)-6-sulfatase): IAGP from ClinVar PMID:15235041
- GATA4: IAGP from ClinVar PMID:20854389
- GATA6: IAGP from ClinVar PMID:22158542
- GATM: IAGP from ClinVar PMID:25741868
- GC: IAGP PMID:11239517
- GH1: IDA PMID:3097114; IEP PMID:7298798; ISO PMID:2888037
- GHR: IEP PMID:12054124; ISO PMID:11469393
- GIMAP5: ISO PMID:12097339
- GJB2: IAGP from ClinVar PMID:10204859; IAGP from ClinVar PMID:10376574; IAGP from ClinVar PMID:10377081
- GLIS3: EXP from CTD PMID:19430480
- GPX3: IEP PMID:16489975
- GSTK1: ISO PMID:23111281
- GSTM1: onset, IAGP PMID:16390810
- GSTT1: ISO PMID:23111281
- HDAC1: IEP PMID:22772764
- HDAC2: IEP PMID:22772764
- HDAC3: IEP PMID:22772764
- HLA-DPA1: IAGP PMID:7576003
- HLA-DPB1: IAGP PMID:7576003
- HLA-DQA1: EXP from CTD PMID:26168013; IAGP PMID:12021143; IAGP PMID:17728790 | onset, IAGP PMID:16731854 | susceptibility, IAGP PMID:18769865
- HLA-DQB1: EXP from CTD PMID:26168013; IAGP PMID:10562813; IAGP PMID:17728790; 1 more | onset, IAGP PMID:20510319 | susceptibility, IAGP PMID:20858521
- HLA-DRA: ISO PMID:11812739
- HLA-DRB1: EXP from CTD PMID:26168013; IAGP PMID:20858521 | onset, IAGP PMID:20510319 | susceptibility, IAGP PMID:12270547
- HNF1A: EXP from CTD; IAGP from OMIM; IAGP from ClinVar PMID:10027594; 15 more
- HP: EXP from CTD PMID:16506275; ISO PMID:20975081 | treatment, ISO PMID:20853098
- HSD11B2: EXP from CTD PMID:16616286; IAGP PMID:11916625; IEP PMID:16616286
- IAPP: IDA PMID:19190104; IEP PMID:19033417
- ICA1: ISO PMID:11751995; ISO PMID:14679103 | onset, IDA PMID:8647206
- ICAM1: IEP PMID:19373518 | susceptibility, IAGP PMID:16978373
- IFNG: EXP from CTD PMID:21340626; ISO PMID:18644830; ISO PMID:8977415; 1 more
- IGF1: EXP from CTD PMID:24632065; IDA PMID:15356074; IEP PMID:19156625 | severity, IEP PMID:16887362
- IGF2: ISO PMID:11307180
- IGF2R: IAGP PMID:15531531
- IGFBP3: IDA PMID:15356074 | severity, IEP PMID:16887362
- IL10: EXP from CTD PMID:19430480; IEP PMID:17997340
- IL15: IEP PMID:16098919; IMP PMID:17670937
- IL18: IEP PMID:18359638
- IL19: EXP from CTD PMID:19430480
- IL1A: IEP PMID:12941768; IEP PMID:17953531; IMP PMID:2405400; 1 more
- IL1B: IDA PMID:1797022; IEP PMID:21848584
- IL1R1: IAGP PMID:11197691; IAGP PMID:8911996; ISO PMID:7835294; 1 more
- IL1RN: IDA PMID:9158104; IEP PMID:9112337
- IL2: ISO PMID:17670937 | onset, IDA PMID:3514237
- IL20: EXP from CTD PMID:19430480
- IL21: susceptibility, ISO PMID:27300756 | treatment, ISO PMID:28711285
- IL21R: ISO PMID:19208913
- IL27: EXP from CTD PMID:19430480
- IL2RA: EXP from CTD PMID:17676041; IAGP PMID:19119414 | onset, IAGP PMID:19106270
- IL2RB: ameliorates, ISO PMID:29367461
- IL6: EXP from CTD; IAGP from OMIM; IAGP PMID:19127455; 3 more
- INS: EXP from CTD PMID:20620209; IAGP PMID:16552513; IAGP PMID:17284223; 4 more | susceptibility, IAGP PMID:20535137 | treatment, IMP PMID:16113600; IMP PMID:16382177; IMP PMID:17284779; 2 more
- ISL1: IAGP PMID:15161765
- ITGA2: ISO PMID:18567821
- ITGA4: treatment, ISO PMID:7528925
- ITPR3: IAGP from ClinVar; IAGP from ClinVar PMID:25741868; IAGP from ClinVar PMID:28492532
- KANSL1 (KAT8 regulatory NSL complex subunit 1): IAGP from ClinVar PMID:24056718
- KCNJ11: EXP from CTD PMID:18025464; IAGP from ClinVar PMID:15448107; IAGP from ClinVar PMID:17446535; 2 more
- KLRK1: disease progression, ISO PMID:22944096
- KMT2D: IAGP from ClinVar PMID:18414213
- LGALS3: ISO PMID:16600178
- LIPC: IEP PMID:9580247
- LRSAM1: IAGP from ClinVar PMID:25741868
- LTA: IAGP PMID:12622777; IMP PMID:11141334 | onset, IEP PMID:9342542 | susceptibility, IAGP PMID:17989340; IAGP PMID:19120272 | treatment, IDA PMID:8242903
- MADCAM1: ISO PMID:17827401; ISO PMID:9313747
- MIR126: IEP PMID:27696070
- MIR146A: susceptibility, IAGP PMID:28101643
- MIR155: susceptibility, IAGP PMID:28101643
- MMP9: ISO PMID:23632630
- MPO: IAGP from ClinVar PMID:15108282
- MT-ATP8 (mitochondrially encoded ATP synthase 8): susceptibility, ISO PMID:19759059
- MT-CO1 (mitochondrially encoded cytochrome c oxidase I): IAGP from ClinVar PMID:15647368
- MTHFR: severity, IAGP PMID:18774994
- NCAM1: onset, IEP PMID:15714132
- NEUROD1 (neuronal differentiation 1): IAGP PMID:16357810
- NEUROG3: IAGP from ClinVar PMID:25741868
- NF1: IAGP from ClinVar PMID:10678181
- NLRP3: IAGP from ClinVar PMID:11687797
- NOG: ISO PMID:21193740
- NOS1: EXP from CTD PMID:21666113
- NOS2: ISO PMID:19535454; ISS from MouseDO
- NOS3: EXP from CTD PMID:21666113
- NOTCH4: IAGP PMID:19143814
- PAX4: EXP from CTD; IAGP PMID:15509590 | susceptibility, IAGP PMID:15834548
- PCSK1: ISO PMID:16938896
- PDX1 (pancreatic and duodenal homeobox 1): ISO PMID:17383157; ISS from MouseDO
- PLAT: IEP PMID:14652638
- PON1 (paraoxonase 1): IEP PMID:17949258
- PPARA (peroxisome proliferator activated receptor alpha): ISO PMID:19472040
- PPARGC1A: ISO PMID:19542201
- PPBP: IEP PMID:14730686
- PRKCQ: EXP from CTD PMID:18978792
- PRRC2A: IAGP PMID:15842729 | onset, IAGP PMID:10987645
- PRSS1: ISO PMID:3833185
- PRSS2: ISO PMID:3833185
- PSMB8: IEA from GAD PMID:15118671
- PSMB9: ISO PMID:11717249
- PTF1A: IAGP from ClinVar PMID:18591390
- PTH: IAGP PMID:22777106
- PTPN22: EXP from CTD PMID:21190368; IAGP PMID:15004560 | onset, IAGP PMID:21873553 | susceptibility, IAGP PMID:20176734; ISO PMID:25505293; ISO PMID:25513733
- PTPRN: IDA PMID:19741189
- PTPRN2: IDA PMID:18193190; ISO PMID:12419281; ISS from MouseDO
- PURA: IAGP from ClinVar PMID:25741868
- RAN: IMP PMID:22114719
- RBFOX2: ISO PMID:27239029
- REG1A: IDA PMID:9564847
- RETN: IEP PMID:15523596
- RSPO1: ISO PMID:30649980
- RUNX2: treatment, ISO PMID:31096652
- SCN4A: IAGP from ClinVar PMID:1310898
- SELE: IEP PMID:18791689
- SERPINA7: IEP PMID:1867879
- SERPINF1: IEP PMID:17971181
- SH2B3 (SH2B adaptor protein 3): EXP from CTD PMID:30224649 | susceptibility, IAGP PMID:21829393; IAGP PMID:21873553
- SLC11A1: EXP from CTD PMID:16597321; IAGP PMID:19768110; IAGP PMID:21524304; 1 more | susceptibility, IAGP PMID:15877293
- SLC18A2: IEP PMID:19223416
- SLC19A2: IAGP from ClinVar PMID:19643445
- SLC29A3: EXP from CTD PMID:19336477
- SOD1: IAGP PMID:18423055
- SOD2: IAGP PMID:18423055
- SREBF2 (sterol regulatory element binding transcription factor 2): IMP PMID:18682608
- STAT3: EXP from CTD PMID:25038750
- STK11: IAGP from ClinVar PMID:25741868
- TAP1: IAGP PMID:9129974; IAGP PMID:9458110; ISO PMID:9300732
- TAP2: IAGP PMID:1300236; IAGP PMID:17192492
- TBL1XR1: IAGP from ClinVar PMID:28492532
- TBP (TATA-box binding protein): susceptibility, IAGP PMID:15381080
- TF (transferrin): IDA PMID:22861364
- TGFB1 (transforming growth factor beta 1): IEP PMID:18979373
- THBD: disease progression, IEP PMID:11738074
- TIMP1: IEP PMID:17020653
- TIMP2: IEP PMID:17020653
- TLR2: IAGP PMID:15699513; IAGP PMID:19148143; IEP PMID:18029454; 1 more
- TLR3: IAGP PMID:16029432
- TLR4: IEP PMID:18029454; ISO PMID:16728431
- TNF: EXP from CTD PMID:23640034 | susceptibility, IAGP PMID:19120272
- TNFRSF11B: treatment, ISO PMID:31096652
- TNFSF10: IEP PMID:18057577; ISO PMID:12882912
- TNFSF11: treatment, ISO PMID:31096652
- TYK2: EXP from CTD PMID:30224649; IAGP from ClinVar PMID:26288847
- UCP3: ISO PMID:18678617
- UGT1A1: ISO PMID:9841869
- VAV1: ISO PMID:10433093
- VCAM1: IEP PMID:22210567
- VDR: IEA from GAD PMID:15118671
- VIP: ISO PMID:20309012
- VWF: ISO PMID:10729383
- WFS1: IAGP PMID:10679252; IAGP from ClinVar PMID:11244483; ISO PMID:15056606
- XYLT1: IAGP PMID:16759312
- YY1: ISO PMID:15234341 | treatment, ISO PMID:15619288
- ZPBP2: onset, IEP PMID:33179336

Genes annotated directly: ISS from MouseDO (11):
- SENP1 (SUMO specific peptidase 1)
- SELL (selectin L)
- IFNGR2 (interferon gamma receptor 2)
- IL4 (interleukin 4)
- MBD2 (methyl-CpG binding domain protein 2)
- STAT4 (signal transducer and activator of transcription 4)
- G6PC2 (glucose-6-phosphatase catalytic subunit 2)
- TNFSF4 (TNF superfamily member 4)
- IGHM (immunoglobulin heavy constant mu)
- PRF1 (perforin 1)
- IRAK3 (interleukin 1 receptor associated kinase 3)

Shown not to apply (9):
- CXCL12 : no association, IAGP PMID:14679085
- NEUROD1 : no association, IAGP PMID:15047635; IAGP PMID:16909454
- TBP : no association, IAGP PMID:15850778
- CCR2 : no association, IAGP PMID:12770795
- TLR2 : no association, IAGP PMID:17130564
- CCR5 : no association, IAGP PMID:23773920
- MBL2 (mannose binding lectin 2): no association, IAGP PMID:18361935
- WFS1 : no association, IAGP PMID:15008830
- CBLB : no association, IAGP PMID:14961073; IAGP PMID:17209142

Further genes annotated to more specific terms (6):
- MYH9 (myosin heavy chain 9)
- CISD2 (CDGSH iron sulfur domain 2)
- SUMO4 (small ubiquitin like modifier 4)
- PHKG2 (phosphorylase kinase catalytic subunit gamma 2)
- MT-ND1 (mitochondrially encoded NADH dehydrogenase 1)
- CDK13 (cyclin dependent kinase 13)
